# histone H4K12 acetyltransferase activity (GO:0043997)

Organism: Homo sapiens
Source: miEAA, GO Annotations indirect mature

microRNAs (327):
hsa-let-7a-2-3p, hsa-let-7a-3p, hsa-let-7b-3p, hsa-let-7b-5p, hsa-let-7c-3p, hsa-let-7f-1-3p, hsa-let-7f-2-3p, hsa-let-7g-3p, hsa-let-7g-5p, hsa-miR-1-3p, hsa-miR-106a-3p, hsa-miR-106b-5p, hsa-miR-10a-5p, hsa-miR-10b-3p, hsa-miR-1185-1-3p, hsa-miR-1185-2-3p, hsa-miR-1202, hsa-miR-1204, hsa-miR-1207-5p, hsa-miR-122-5p, hsa-miR-1234-3p, hsa-miR-124-3p, hsa-miR-1243, hsa-miR-1245b-3p, hsa-miR-1248,
hsa-miR-1255a, hsa-miR-1255b-5p, hsa-miR-1261, hsa-miR-127-5p, hsa-miR-1273h-5p, hsa-miR-1275, hsa-miR-1277-5p, hsa-miR-128-3p, hsa-miR-1285-5p, hsa-miR-1286, hsa-miR-1294, hsa-miR-1296-3p, hsa-miR-1302, hsa-miR-1343-5p, hsa-miR-138-5p, hsa-miR-142-3p, hsa-miR-143-3p, hsa-miR-143-5p, hsa-miR-145-5p, hsa-miR-155-5p, hsa-miR-17-3p, hsa-miR-181d-3p, hsa-miR-183-5p, hsa-miR-185-5p, hsa-miR-186-5p,
hsa-miR-188-5p, hsa-miR-18a-3p, hsa-miR-1908-5p, hsa-miR-190a-3p, hsa-miR-1910-3p, hsa-miR-192-5p, hsa-miR-193b-3p, hsa-miR-193b-5p, hsa-miR-1976, hsa-miR-21-5p, hsa-miR-2114-3p, hsa-miR-214-3p, hsa-miR-215-3p, hsa-miR-216a-3p, hsa-miR-219a-2-3p, hsa-miR-219b-3p, hsa-miR-221-3p, hsa-miR-223-5p, hsa-miR-2277-3p, hsa-miR-2467-3p, hsa-miR-2681-5p, hsa-miR-2682-5p, hsa-miR-26b-5p, hsa-miR-27a-3p, hsa-miR-27b-3p,
hsa-miR-296-3p, hsa-miR-300, hsa-miR-3065-3p, hsa-miR-30a-5p, hsa-miR-30b-3p, hsa-miR-30b-5p, hsa-miR-30c-5p, hsa-miR-30d-5p, hsa-miR-30e-5p, hsa-miR-3122, hsa-miR-3133, hsa-miR-3134, hsa-miR-3135b, hsa-miR-3150a-3p, hsa-miR-3150b-3p, hsa-miR-3154, hsa-miR-3163, hsa-miR-3170, hsa-miR-3175, hsa-miR-3177-5p, hsa-miR-3179, hsa-miR-3191-3p, hsa-miR-3192-5p, hsa-miR-3194-5p, hsa-miR-3197,
hsa-miR-32-5p, hsa-miR-320e, hsa-miR-324-3p, hsa-miR-329-3p, hsa-miR-331-3p, hsa-miR-335-3p, hsa-miR-335-5p, hsa-miR-342-5p, hsa-miR-34b-5p, hsa-miR-3613-3p, hsa-miR-3614-5p, hsa-miR-362-3p, hsa-miR-3652, hsa-miR-3664-5p, hsa-miR-3681-3p, hsa-miR-3689a-3p, hsa-miR-3689b-3p, hsa-miR-3689c, hsa-miR-3714, hsa-miR-377-5p, hsa-miR-378a-5p, hsa-miR-381-3p, hsa-miR-382-3p, hsa-miR-383-3p, hsa-miR-3913-5p,
hsa-miR-3919, hsa-miR-3927-3p, hsa-miR-3928-5p, hsa-miR-3934-3p, hsa-miR-3941, hsa-miR-3972, hsa-miR-410-3p, hsa-miR-425-5p, hsa-miR-4257, hsa-miR-4260, hsa-miR-4280, hsa-miR-4289, hsa-miR-4292, hsa-miR-4298, hsa-miR-4306, hsa-miR-4308, hsa-miR-4316, hsa-miR-4328, hsa-miR-4425, hsa-miR-4427, hsa-miR-4430, hsa-miR-4434, hsa-miR-4435, hsa-miR-4447, hsa-miR-4451,
hsa-miR-4454, hsa-miR-4463, hsa-miR-4468, hsa-miR-4472, hsa-miR-4481, hsa-miR-4494, hsa-miR-449c-5p, hsa-miR-450a-2-3p, hsa-miR-4516, hsa-miR-4525, hsa-miR-4534, hsa-miR-4536-5p, hsa-miR-4635, hsa-miR-4639-3p, hsa-miR-4642, hsa-miR-4654, hsa-miR-4655-5p, hsa-miR-4659a-5p, hsa-miR-4659b-5p, hsa-miR-4665-3p, hsa-miR-4665-5p, hsa-miR-4666a-3p, hsa-miR-4668-3p, hsa-miR-4676-5p, hsa-miR-4680-3p,
hsa-miR-4684-3p, hsa-miR-4716-3p, hsa-miR-4719, hsa-miR-4723-5p, hsa-miR-4736, hsa-miR-4745-5p, hsa-miR-4756-3p, hsa-miR-4761-3p, hsa-miR-4763-3p, hsa-miR-4769-5p, hsa-miR-4770, hsa-miR-4776-3p, hsa-miR-4784, hsa-miR-4789-5p, hsa-miR-4797-5p, hsa-miR-486-5p, hsa-miR-488-3p, hsa-miR-491-5p, hsa-miR-493-5p, hsa-miR-497-5p, hsa-miR-500b-3p, hsa-miR-501-5p, hsa-miR-5010-3p, hsa-miR-5010-5p, hsa-miR-5011-5p,
hsa-miR-504-3p, hsa-miR-5088-3p, hsa-miR-5088-5p, hsa-miR-510-3p, hsa-miR-511-3p, hsa-miR-511-5p, hsa-miR-513a-5p, hsa-miR-5187-3p, hsa-miR-5187-5p, hsa-miR-5190, hsa-miR-526b-5p, hsa-miR-541-3p, hsa-miR-542-3p, hsa-miR-545-3p, hsa-miR-545-5p, hsa-miR-548an, hsa-miR-548as-3p, hsa-miR-548c-3p, hsa-miR-548q, hsa-miR-5572, hsa-miR-5582-5p, hsa-miR-5590-5p, hsa-miR-562, hsa-miR-5681a, hsa-miR-5683,
hsa-miR-5692a, hsa-miR-5693, hsa-miR-5698, hsa-miR-5703, hsa-miR-574-5p, hsa-miR-575, hsa-miR-576-5p, hsa-miR-580-5p, hsa-miR-603, hsa-miR-6086, hsa-miR-6088, hsa-miR-6126, hsa-miR-6132, hsa-miR-6134, hsa-miR-625-5p, hsa-miR-6499-3p, hsa-miR-650, hsa-miR-6500-3p, hsa-miR-6505-5p, hsa-miR-6510-5p, hsa-miR-6511a-5p, hsa-miR-654-5p, hsa-miR-663a, hsa-miR-663b, hsa-miR-6715a-3p,
hsa-miR-6728-5p, hsa-miR-6730-5p, hsa-miR-6731-5p, hsa-miR-6735-3p, hsa-miR-6736-3p, hsa-miR-6744-5p, hsa-miR-6751-5p, hsa-miR-6757-5p, hsa-miR-6763-5p, hsa-miR-6765-5p, hsa-miR-6769a-5p, hsa-miR-6769b-5p, hsa-miR-6770-5p, hsa-miR-6771-3p, hsa-miR-6773-3p, hsa-miR-6779-5p, hsa-miR-6780a-5p, hsa-miR-6782-5p, hsa-miR-6787-3p, hsa-miR-6787-5p, hsa-miR-6790-3p, hsa-miR-6791-5p, hsa-miR-6794-3p, hsa-miR-6794-5p, hsa-miR-6795-5p,
hsa-miR-6801-5p, hsa-miR-6803-5p, hsa-miR-6806-3p, hsa-miR-6808-5p, hsa-miR-6821-3p, hsa-miR-6822-3p, hsa-miR-6823-3p, hsa-miR-6825-5p, hsa-miR-6828-5p, hsa-miR-6830-3p, hsa-miR-6831-5p, hsa-miR-6836-5p, hsa-miR-6840-3p, hsa-miR-6844, hsa-miR-6854-5p, hsa-miR-6855-5p, hsa-miR-6858-3p, hsa-miR-6861-3p, hsa-miR-6864-5p, hsa-miR-6866-3p, hsa-miR-6867-5p, hsa-miR-6870-5p, hsa-miR-6879-3p, hsa-miR-6887-5p, hsa-miR-6893-5p,
hsa-miR-7106-5p, hsa-miR-7107-5p, hsa-miR-7108-5p, hsa-miR-7109-5p, hsa-miR-7111-5p, hsa-miR-7150, hsa-miR-7155-5p, hsa-miR-7515, hsa-miR-758-3p, hsa-miR-765, hsa-miR-7851-3p, hsa-miR-7856-5p, hsa-miR-8063, hsa-miR-8068, hsa-miR-8082, hsa-miR-8085, hsa-miR-8485, hsa-miR-873-3p, hsa-miR-877-3p, hsa-miR-885-3p, hsa-miR-891a-3p, hsa-miR-92a-1-5p, hsa-miR-92a-2-5p, hsa-miR-939-5p, hsa-miR-940,
hsa-miR-9500, hsa-miR-98-3p
